Organism: Homo sapiens
Source: ChEA3, Enrichr query co-occurrence library
Content: the 300 genes that most often appear with the factor in gene lists submitted for enrichment analysis

Co-occurring genes (298):
NCOA3, JUN, EGR1, BHLHE40, FOS, ETS1, PIK3R1, MYC, HIF1A, SMAD3, CDKN1A, KLF6, DDR2, TCF7L2, STAT1, CD44, PRNP, PXDN, TGFBR2, STAT3, KLF4, EGFR, DDIT4, POLR1G, CTDSP2,
MBNL1, MEF2C, RGS2, FOXO3, DUSP12, CCND1, NRIP1, NFKBIA, SGK1, PDPK1, ARID5B, PTEN, HOOK2, FOXO1, VIM, NFKB1, NFIB, LRIG1, NFE2L2, TXNIP, IRF1, RORA, RUNX1, FN1, CEBPB,
CREB1, BCL6, VEGFA, ANXA1, ID2, AURKB, CAV1, ATXN1, DLEC1, BCL2, FOXP1, PPARG, ZFP36L1, ZFP36, THBS1, NFIA, FOSL2, EPAS1, AHNAK, TSC22D3, MARCKS, IL6ST, KLF9, AHR, ITM2C,
DUSP6, FYN, CXCR4, CITED2, JUNB, TNFAIP3, ATF3, BTG1, ESR1, CCND2, HSPB1, IGF1R, ZFP36L2, BTG2, TRAF3, CDK6, SERPINB8, CEBPD, HIVEP2, ZEB1, NRP1, NDRG1, LPP, GADD45B, JAK1,
APP, SATB1, MEF2A, DST, GADD45A, TIMP2, ALCAM, SLC38A2, ZEB2, UTRN, IER3, CAT, SMARCA2, ETS2, TIPARP, GSK3B, PKN1, DPYSL2, PRKCA, IRS2, FANCA, PTGS2, GNAS, ATP2B1, B2M,
TIMP3, MBNL2, ARL4C, PLPP3, IGFBP3, CELF2, MGLL, GHR, PTP4A3, GATD3, ANXA2, PLPPR3, HHAT, HSP90AA1, EFNA2, MAF, NR4A2, KLF10, IRF2BP2, INSIG1, SPTBN1, HMOX1, PDE4B, ITGB1, AKAP12,
TRIB1, NR1D2, FHL2, HOOK1, MYLK, CDKN1B, ZBTB20, IQGAP1, KCTD12, LIFR, ABCA1, MACF1, MAPK1, IRS1, ICAM1, PLK2, LPAR1, SQSTM1, CLIC4, YWHAZ, GSN, MCL1, SP1, CTNNB1, SOX4,
TGFBI, TPM1, HSPA5, RHOB, SMAD7, ADD3, SERPINE1, ARRDC3, ZMIZ1, MET, TP53, TNS1, CXCL12, SYNE1, CSRP1, FGFR1, CCN2, SOX9, CRIM1, TNS3, ADRB2, RBMS1, NIBAN1, ZFHX3, SOCS2,
NAMPT, CSNK1A1, NFAT5, RAB31, RXRA, TFRC, ITPR1, PTPN1, MYH9, ASPH, ATP1B1, NR2F2, FAT1, MAP1B, JARID2, CPEB4, EPRS1, VCAN, DAB2, HSPA8, COL1A2, SPARC, FTH1, PPP3CA, PRDM1,
NR4A1, NFIL3, PMAIP1, RND3, GJA1, TSC22D1, COL1A1, KAT2B, CAMK2D, ITGB5, CD47, CCN1, RASA1, RTN4, SOD2, ID3, LGALS1, BRIP1, PTK2, SMAD2, MAP4K4, FLNB, IGF1, SDC4, APOE,
CD55, PBX1, LMNA, AKAP13, NFIC, AKT3, CNTN1, PXMP2, CLU, TRPS1, PRKCSH, KLHL24, ARHGEF12, HECA, DUSP4, NEK7, MAFB, EP300, ACTB, ROCK2, UBC, MLF2, CDC42EP3, AKR1B1, EDN1,
ITGAV, NCOA1, FNDC3B, GNPDA1, PFKFB3, SYNE2, NCOR2, PRKCB, APBB2, PCDHB16, PRKCD, DNPEP, CFLAR, CBLB, HIPK3, SERPINE2, ADM, GNAI1, CALD1, ACSL1, JAK2, RAI14, MITF

Transcription factor: NR3C1 (nuclear receptor subfamily 3 group C member 1)
